MP_ABNORMAL_BLOOD_VESSEL_ENDOTHELIUM_MORPHOLOGY
Mus musculus, MSigDB 2026.2.Mm, Mammalian Phenotype Ontology

any structural anomaly of the thin layer of flat cells that line the blood vessels and form a barrier between circulating blood in the lumen and the rest of the vessel wall

Exact source: MP:0009489

Members (83):
- Adam19 (ADAM metallopeptidase domain 19)
- Adm (adrenomedullin)
- Adtrp (androgen dependent TFPI regulating protein)
- Angpt1 (angiopoietin 1)
- Apela (apelin receptor early endogenous ligand)
- Arhgdia (Rho GDP dissociation inhibitor alpha)
- Arhgef26 (Rho guanine nucleotide exchange factor 26)
- Arsg (arylsulfatase G)
- Bcas3 (BCAS3 microtubule associated cell migration factor)
- Bcl2 (B cell leukemia/lymphoma 2)
- Braf (B-Raf proto-oncogene, serine/threonine kinase)
- C1galt1 (core 1 synthase, glycoprotein-N-acetylgalactosamine 3-beta-galactosyltransferase, 1)
- C3 (complement component 3)
- Cav1 (caveolin 1, caveolae protein)
- Cavin1 (caveolae associated 1)
- Cavin2 (caveolae associated 2)
- Cd151 (CD151 antigen)
- Cd40lg (CD40 ligand)
- Cd44 (CD44 antigen)
- Cdh5 (cadherin 5)
- Cfh (complement component factor h)
- Clic4 (chloride intracellular channel 4)
- Clic5 (chloride intracellular channel 5)
- Col15a1 (collagen, type XV, alpha 1)
- Crebbp (CREB binding protein)
- Crim1 (cysteine rich transmembrane BMP regulator 1)
- Elk3 (ETS transcription factor ELK3)
- Emcn (endomucin)
- Esm1 (endothelial cell-specific molecule 1)
- Fas (Fas cell surface death receptor)
- Fbln1 (fibulin 1)
- Fbn1 (fibrillin 1)
- Flt1 (FMS-like tyrosine kinase 1)
- Folh1 (folate hydrolase 1)
- Foxc2 (forkhead box C2)
- Foxs1 (forkhead box S1)
- Gdnf (glial cell line derived neurotrophic factor)
- Git1 (GIT ArfGAP 1)
- Glmp (glycosylated lysosomal membrane protein)
- Gulo (gulonolactone (L-) oxidase)
- Hdac7 (histone deacetylase 7)
- Isl1 (ISL1 transcription factor, LIM/homeodomain)
- Itgb8 (integrin beta 8)
- Klf2 (Kruppel-like transcription factor 2 (lung))
- Lama5 (laminin, alpha 5)
- Lmx1b (LIM homeobox transcription factor 1 beta)
- Magi2 (membrane associated guanylate kinase, WW and PDZ domain containing 2)
- Manba (mannosidase, beta A, lysosomal)
- Mapk7 (mitogen-activated protein kinase 7)
- Mdk (midkine)
- Mfsd1 (major facilitator superfamily domain containing 1)
- Mgat1 (mannoside acetylglucosaminyltransferase 1)
- Ngf (nerve growth factor)
- Nos3 (nitric oxide synthase 3, endothelial cell)
- Notch2 (notch 2)
- Nphs2 (nephrosis 2, podocin)
- Pald1 (phosphatase domain containing, paladin 1)
- Pdgfb (platelet derived growth factor subunit B)
- Pdgfrb (platelet derived growth factor receptor, beta polypeptide)
- Piezo1 (piezo-type mechanosensitive ion channel component 1)
- Plod3 (procollagen-lysine, 2-oxoglutarate 5-dioxygenase 3)
- Plvap (plasmalemma vesicle associated protein)
- Ppara (peroxisome proliferator activated receptor alpha)
- Psap (prosaposin)
- Psen1 (presenilin 1)
- Ptpn12 (protein tyrosine phosphatase, non-receptor type 12)
- Ptprj (protein tyrosine phosphatase receptor type J)
- Qki (quaking, KH domain containing RNA binding)
- Rarb (retinoic acid receptor, beta)
- Rasip1 (Ras interacting protein 1)
- Reck (reversion-inducing-cysteine-rich protein with kazal motifs)
- Rrm2b (ribonucleotide reductase M2 B (TP53 inducible))
- S1pr1 (sphingosine-1-phosphate receptor 1)
- Selp (selectin, platelet)
- Shc1 (src homology 2 domain-containing transforming protein C1)
- Smad5 (SMAD family member 5)
- Sox18 (SRY (sex determining region Y)-box 18)
- Stox1 (storkhead box 1)
- Tek (TEK receptor tyrosine kinase)
- Tie1 (tyrosine kinase with immunoglobulin-like and EGF-like domains 1)
- Vegfa (vascular endothelial growth factor A)
- Vezf1 (vascular endothelial zinc finger 1)
- Wfdc2 (WAP four-disulfide core domain 2)
